Organism: Mus musculus
Source: Gene Ontology annotations
Aspect: biological process
Evidence codes: IBA biological aspect of ancestor; ISO sequence orthology

Genes annotated directly (2):
- Fga (fibrinogen alpha chain): involved in, IBA; ISO
- F2 (coagulation factor II): involved in, ISO

GO term: blood coagulation, common pathway
A protein activation cascade that contributes to blood coagulation and consists of events leading from the formation of activated Factor Xa by either the intrinsic or extrinsic pathway, to the formation of active thrombin, the cleavage of fibrinogen by thrombin, and the formation of cleaved fibrin into a stable multimeric, cross-linked complex.
Identifier: GO:0072377
Parent terms: is a protein activation cascade; part of blood coagulation, fibrin clot formation
